Organism: Homo sapiens
Source: Enrichr library Rummagene signatures
Set type: gene sets mined from supplementary tables of open-access papers
Resource: https://rummagene.com/

Labelled up (253):
ABCA12, ABCA6, ABCB6, ACOT11, ADGRE2, ADGRE5, AKR1C1, AKR1C2, AKR1C3, AKR1C4, ALDH1A2, ALDH3A2, ALDH3B2, ALOX12B, ALOXE3, AP5B1, AQP3, AQP9, ARHGEF4, ARL4A, ARRDC3, ATG9B, ATOH8, ATP1A1, AVPI1,
BAMBI, BDKRB1, BDKRB2, CA12, CAMKK1, CAVIN2, CCDC33, CCN5, CCNA1, CD55, CDC25B, CDH16, CDKN1C, CDSN, CEBPD, CENPP, CHCHD10, CIART, CLMP, CNFN, COQ8A, CREB5, CRIP2, CSTA, CTSC,
CYP4F11, CYP4F12, CYP4F2, DAPL1, DCN, DDIT4, DEFB1, DEFB131A, DEFB131B, DHRS9, DLX1, DLX2, DLX3, DNER, DOK4, DSG4, DST, DUSP2, DUSP23, EGR1, EIF4EBP3, ELFN2, ENTPD3, EPAS1, EPN3,
EREG, ERRFI1, EXOSC5, FAM110C, FAM25A, FAM25C, FAM25G, FAT2, FGFBP1, FKBP5, FLRT3, FLVCR2, FMN2, FOS, FOXN1, FOXO1, FRMD3, FZD8, GAREM1, GCLC, GJB2, GLCCI1, GLUD1, GLUD2, GPAT3,
GPM6B, GPR141, GPR15LG, GRHL3, HES1, HEY1, HIP1, HK2, HMGN5, HOXC13, HPDL, HPGD, HR, HSD17B2, HSPE1, ID2, ID3, IFITM10, IGFBP3, IGSF9B, IL1RN, IL20RA, IL20RB, INSYN2B, ITGB8,
JRK, JUNB, KAZALD1, KLHDC4, KLK10, KRT15, KRT16, KRT6A, KRT6B, KRT6C, KRT78, KRT80, LCN2, LRAT, LRATD1, LY6G6C, LY6K, LYAR, MAL2, MALL, MAOA, MAP3K5, MCM8, METTL9, MMP1,
MTHFD2L, NAV2, NCAPD3, NCCRP1, NDC1, NPM3, NRP2, ODC1, OLAH, OVOL1, PAQR5, PDSS1, PGBD5, PGLYRP3, PLA2G4A, PLAC8, PLEKHA7, POLA1, PPARGC1B, PPFIBP2, PRKAG2, PRRX2, PRSS1, PRSS2, PRSS3,
PRSS3P2, PRXL2A, PSCA, PTGES, PTPRZ1, PXYLP1, RAB27B, RAPGEF3, RAPGEFL1, RASGEF1B, RASL11B, RBP4, RGCC, RGS2, RHCG, RPGR, S100A7, S100A7A, S100A7P3, SACK1G, SAMD11, SAP30, SBSN, SCNN1B, SCNN1G,
SERPINB13, SERPINB2, SH3TC1, SIPA1L2, SLC16A7, SLC1A3, SLC29A3, SLC7A11, SLC7A8, SLCO4A1, SMAD6, SMAD9, SORBS2, SPINK5, SPRR1A, SPRR1B, SPRR2A, SPRR2B, SPRR2D, SPRR2E, SPRR2F, SPRR2G, SPRR3, SPRY1, SPX,
SRGAP3, SRRM2, ST3GAL4, ST6GAL1, STEAP4, STOM, STRA6, SULT1E1, SULT2B1, SYBU, SYN3, SYNM, TBC1D30, TBC1D8, TENT5B, TFAP4, TGM5, THEM5, THEM6, TREM1, TRIM29, TRMT6, TXNIP, UNC13D, UNC5B,
XDH, ZBTB16, ZBTB7B

Gene list: PMC10326020-41467 2023 39729 MOESM17 ESM.xlsx-BMP2 up-ID1
Study: PMC10326020
